Organism: Rattus norvegicus
Source: Rat Genome Database disease ontology annotations
Evidence codes: ISO sequence orthology

Genes annotated directly (1):
- Knl1 (kinetochore scaffold 1): ISO from CTD; ISO from OMIM; ISO from ClinVar PMID:18414213

Disease: primary autosomal recessive microcephaly 4
A primary autosomal recessive microcephaly that has material basis in homozygous or compound heterozygous mutation in the KNL1 gene on chromosome 15q15.
Identifier: DOID:0070291
Synonyms: CASC5 & KNL1-RELATED DISORDERS; MCPH4
Parent terms: is a autosomal recessive primary microcephaly
